ZC3H11A (Homo sapiens): relations recorded in curated interaction databases

ZC3H11A interacts with AATF (BioGRID) [PMID 31363146]; ACIN1 (BioGRID) [PMID 33961781]; AKAP17A (BioGRID) [PMID 33961781]; ALYREF (BioGRID) [PMID 35831314]; APOBEC3D (IntAct/BioGRID) [PMID 28514442, 33961781]; AQR (BioGRID) [PMID 33961781]; ARL16 (BioGRID) [PMID 35844135]; ATF1 (BioGRID) [PMID 35271311]; ATG16L1 (BioGRID) [PMID 30196744]; BCLAF1 (IntAct/BioGRID) [PMID 26496610]; BIRC3 (BioGRID) [PMID 30948266]; BMI1 (BioGRID) [PMID 24457600]; BRCA1 (BioGRID) [PMID 25184681]; BRD4 (BioGRID) [PMID 31239290, 32416067]; C9orf78 (BioGRID) [PMID 33961781]; CACTIN (BioGRID) [PMID 33961781]; CCDC12 (BioGRID) [PMID 33961781]; CCDC9 (BioGRID) [PMID 33961781]; CCNF (BioGRID) [PMID 33729478]; CCT8L2 (BioGRID) [PMID 33961781]; CDC40 (BioGRID) [PMID 33961781]; CEP135 (IntAct) [PMID 35709258]; CEP63 (IntAct) [PMID 35709258]; CFTR (IntAct) [PMID 36012204]; CHTOP (BioGRID) [PMID 33961781].
ZC3H11A interacts with CLK2 (BioGRID) [PMID 33961781]; CLK3 (BioGRID) [PMID 33961781]; CPSF6 (BioGRID) [PMID 35271311]; CRNKL1 (BioGRID) [PMID 33961781]; CTNNB1 (BioGRID) [PMID 35271311]; CTSL (BioGRID) [PMID 34709727]; CUL3 (BioGRID) [PMID 35563538]; CUL7 (BioGRID) [PMID 24711643]; DDRGK1 (BioGRID) [PMID 32807901]; DDX21 (BioGRID) [PMID 35271311]; DDX39B (BioGRID) [PMID 32989256, 33961781, 35271311, 35831314]; DDX3Y (BioGRID) [PMID 33961781]; DGAT2L6 (BioGRID) [PMID 33961781]; DHX8 (BioGRID) [PMID 33961781]; DHX9 (BioGRID) [PMID 35271311]; DOT1L (BioGRID) [PMID 35850772]; E2F3 (IntAct) [PMID 22157815]; E2F4 (BioGRID) [PMID 35253629]; EIF2AK2 (BioGRID) [PMID 35271311]; EIF4A3 (IntAct) [PMID 23084401]; ELAVL2 (IntAct/BioGRID) [PMID 28514442, 33961781]; ELAVL4 (BioGRID) [PMID 33961781]; ESR1 (IntAct/BioGRID) [PMID 31527615]; ESR2 (BioGRID) [PMID 29509190]; EZH2 (BioGRID) [PMID 27634302].
ZC3H11A interacts with FAM120A (BioGRID) [PMID 33961781]; FANCD2 (BioGRID) [PMID 31180492]; FIGNL1 (BioGRID) [PMID 33961781]; FOXM1 (IntAct/BioGRID) [PMID 25609649]; FUS (BioGRID) [PMID 35271311]; FYTTD1 (BioGRID) [PMID 33961781]; FZR1 (BioGRID) [PMID 33306668]; GLE1 (BioGRID) [PMID 32460013]; GSPT2 (IntAct/BioGRID) [PMID 28514442, 33961781]; GTPBP3 (BioGRID) [PMID 35831314]; H1-2 (IntAct/BioGRID) [PMID 30021884]; H1-4 (IntAct/BioGRID) [PMID 30021884]; H4C1 (BioGRID) [PMID 30804502]; H4C11 (BioGRID) [PMID 30804502]; H4C12 (BioGRID) [PMID 30804502]; H4C13 (BioGRID) [PMID 30804502]; H4C14 (BioGRID) [PMID 30804502]; H4C15 (BioGRID) [PMID 30804502]; H4C16 (BioGRID) [PMID 30804502]; H4C2 (BioGRID) [PMID 30804502]; H4C3 (BioGRID) [PMID 30804502]; H4C4 (BioGRID) [PMID 30804502]; H4C5 (BioGRID) [PMID 30804502]; H4C6 (BioGRID) [PMID 30804502]; H4C8 (BioGRID) [PMID 30804502].
ZC3H11A interacts with H4C9 (BioGRID) [PMID 30804502]; HDAC9 (IntAct/BioGRID) [PMID 23752268]; HNRNPC (BioGRID) [PMID 33961781]; HNRNPCL1 (BioGRID) [PMID 33961781]; HNRNPCL2 (BioGRID) [PMID 33961781]; HNRNPL (BioGRID) [PMID 28611215]; HNRNPUL2 (BioGRID) [PMID 33961781]; HSF1 (BioGRID) [PMID 36339263]; HSPA1A (BioGRID) [PMID 32687490]; HSPA1B (BioGRID) [PMID 32687490]; HSPA7 (BioGRID) [PMID 32687490]; HSPA8 (BioGRID) [PMID 32687490]; IER2 (IntAct/BioGRID) [PMID 26186194, 28514442]; ISY1 (BioGRID) [PMID 33961781]; JUN (IntAct) [PMID 25609649]; KBTBD7 (IntAct/BioGRID) [PMID 28514442, 33961781]; KDR (IntAct/BioGRID) [PMID 35384245]; KIF14 (BioGRID) [PMID 31586073]; KIF1C (BioGRID) [PMID 33961781]; KLHL20 (BioGRID) [PMID 33961781]; KPNA4 (BioGRID) [PMID 35271311]; LARP4B (BioGRID) [PMID 33961781]; LIN28A (BioGRID) [PMID 24778252]; LIN28B (BioGRID) [PMID 33961781]; LRRK2 (IntAct) [PMID 31046837].
ZC3H11A interacts with MAGOH (IntAct) [PMID 23084401]; MEN1 (BioGRID) [PMID 35850772]; MIR141 (BioGRID) [PMID 28431233]; MIR214 (BioGRID) [PMID 28431233]; MIR9-1 (BioGRID) [PMID 28431233]; MIR9-2 (BioGRID) [PMID 28431233]; MKI67 (BioGRID) [PMID 35271311]; MKRN2 (BioGRID) [PMID 32460013, 33961781]; MLH1 (IntAct/BioGRID) [PMID 16189514, 19060904, 27229929, 29892012, 31515488]; MRPL53 (BioGRID) [PMID 22939629]; MTNR1A (IntAct/BioGRID) [PMID 26514267]; MYC (BioGRID) [PMID 29467282, 30415952, 35013218, 36424410]; MYCN (BioGRID) [PMID 35013218]; NAA40 (BioGRID) [PMID 33916271]; NCBP1 (IntAct) [PMID 32960270]; NCBP2 (IntAct) [PMID 32960270]; NCBP3 (IntAct/BioGRID) [PMID 26496610, 32960270, 33961781, 34079125]; NDN (IntAct/BioGRID) [PMID 32529326]; NDUFA2 (BioGRID) [PMID 22939629]; NDUFA7 (BioGRID) [PMID 22939629]; NKAPD1 (IntAct/BioGRID) [PMID 28514442, 33961781]; NKTR (BioGRID) [PMID 33961781]; NONO (BioGRID) [PMID 22939629]; NTRK1 (BioGRID) [PMID 25921289]; NUP42 (BioGRID) [PMID 33961781].
ZC3H11A interacts with NXF1 (BioGRID) [PMID 35831314]; OBSL1 (BioGRID) [PMID 24711643]; ODF2 (IntAct) [PMID 35709258]; PABPC1 (BioGRID) [PMID 33961781]; PABPC5 (BioGRID) [PMID 33961781]; PABPN1 (BioGRID) [PMID 33961781]; PAIP2B (BioGRID) [PMID 33961781]; PCLAF (BioGRID) [PMID 21628590]; PFKFB2 (IntAct/BioGRID) [PMID 26496610]; PML (BioGRID) [PMID 34795231]; PNN (BioGRID) [PMID 33961781]; PPIB (BioGRID) [PMID 22939629]; PPIF (BioGRID) [PMID 22939629]; PPIG (BioGRID) [PMID 33961781]; PQBP1 (BioGRID) [PMID 22939629]; PRKN (BioGRID) [PMID 35987950]; PRMT1 (BioGRID) [PMID 34728620]; PRP4K (BioGRID) [PMID 35271311]; PTBP3 (BioGRID) [PMID 33961781]; PURG (BioGRID) [PMID 33961781]; QKI (BioGRID) [PMID 33961781]; RALY (BioGRID) [PMID 33961781]; RAPGEF4 (IntAct/BioGRID) [PMID 24722188]; RBM27 (BioGRID) [PMID 22939629]; RBM33 (BioGRID) [PMID 35271311].
ZC3H11A interacts with RBM39 (BioGRID) [PMID 28302793, 35271311]; RBM42 (BioGRID) [PMID 35271311]; RBM45 (BioGRID) [PMID 33961781]; RBM8A (BioGRID) [PMID 35271311]; RBMS1 (BioGRID) [PMID 22939629]; RBMS2 (BioGRID) [PMID 33961781]; RBMXL1 (BioGRID) [PMID 33961781]; RICTOR (BioGRID) [PMID 35973513]; RNF169 (IntAct) [PMID 21252943]; RNF40 (BioGRID) [PMID 35271311]; RNPS1 (BioGRID) [PMID 33961781]; RPL35A (BioGRID) [PMID 33961781]; RRP1B (IntAct) [PMID 20926688]; RTCB (BioGRID) [PMID 35271311]; SAFB2 (BioGRID) [PMID 33961781]; SARNP (IntAct/BioGRID) [PMID 22939629, 28514442, 33961781, 35831314]; SERPINB5 (IntAct/BioGRID) [PMID 26186194, 28514442]; SERPINH1 (BioGRID) [PMID 22939629]; SF1 (BioGRID) [PMID 22939629]; SF3A1 (BioGRID) [PMID 33961781, 35271311]; SF3B1 (BioGRID) [PMID 35271311]; SF3B4 (BioGRID) [PMID 22939629]; SIRT7 (BioGRID) [PMID 22586326]; SLU7 (BioGRID) [PMID 33961781]; SMARCB1 (IntAct/BioGRID) [PMID 27229929].
ZC3H11A interacts with SNCA (BioGRID) [PMID 36634849]; SNRNP70 (BioGRID) [PMID 29802200]; SNRPA (BioGRID) [PMID 35271311]; SNRPB (BioGRID) [PMID 35271311]; SNRPB2 (BioGRID) [PMID 35271311]; SNRPC (BioGRID) [PMID 35271311]; SNRPF (BioGRID) [PMID 35271311]; SNX3 (BioGRID) [PMID 22939629]; SOD2 (BioGRID) [PMID 22939629]; SPANXC (BioGRID) [PMID 33961781]; SRP19 (BioGRID) [PMID 22939629]; SRSF10 (BioGRID) [PMID 33961781]; SRSF3 (BioGRID) [PMID 33961781]; SRSF6 (BioGRID) [PMID 33961781]; SRSF8 (BioGRID) [PMID 33961781]; SSRP1 (BioGRID) [PMID 35271311]; SUGP1 (BioGRID) [PMID 22939629]; SUMO2 (BioGRID) [PMID 32786267]; TARDBP (BioGRID) [PMID 20020773]; TERF2IP (BioGRID) [PMID 34079125]; TGOLN2 (BioGRID) [PMID 35696571]; THOC1 (IntAct/BioGRID) [PMID 26496610, 29395067]; THOC2 (IntAct/BioGRID) [PMID 26496610, 35831314]; THOC3 (BioGRID) [PMID 35831314]; THOC5 (IntAct/BioGRID) [PMID 26496610].
ZC3H11A interacts with THOC7 (IntAct/BioGRID) [PMID 26496610, 35831314]; TIPARP (BioGRID) [PMID 35439318]; TNFRSF1B (BioGRID) [PMID 33961781]; TOP1 (BioGRID) [PMID 35271311]; TOP3B (BioGRID) [PMID 35748872]; TRA2A (BioGRID) [PMID 26186194]; TRIM37 (BioGRID) [PMID 32908313]; TUBG1 (BioGRID) [PMID 35271311]; TXLNG (BioGRID) [PMID 22939629]; TXNIP (BioGRID) [PMID 29378950]; UFL1 (BioGRID) [PMID 32807901]; UQCRFS1P1 (BioGRID) [PMID 22939629]; USP7 (BioGRID) [PMID 25925205]; VIRMA (BioGRID) [PMID 33961781]; XAB2 (BioGRID) [PMID 33961781]; XAGE1A (IntAct/BioGRID) [PMID 28514442]; XAGE1B (IntAct/BioGRID) [PMID 28514442]; XRCC3 (IntAct/BioGRID) [PMID 26496610]; XRCC6 (BioGRID) [PMID 30585729]; YBX1 (BioGRID) [PMID 33961781]; YTHDC1 (BioGRID) [PMID 33961781]; ZC3H14 (BioGRID) [PMID 33961781]; ZC3H18 (IntAct/BioGRID) [PMID 28514442, 29298432, 33961781]; ZRANB1 (BioGRID) [PMID 35944360].
ZC3H11A is in a complex with ALYREF (IntAct) [PMID 14681455, 33191911]; CHTOP (IntAct) [PMID 14681455, 33191911]; DDX39A (IntAct) [PMID 14681455, 33191911]; DDX39B (IntAct) [PMID 14681455, 33191911]; ERH (IntAct) [PMID 14681455, 33191911]; FYTTD1 (IntAct) [PMID 14681455, 33191911]; LUZP4 (IntAct) [PMID 14681455, 33191911]; NCBP3 (IntAct) [PMID 14681455, 33191911]; POLDIP3 (IntAct) [PMID 14681455, 33191911]; SARNP (IntAct) [PMID 14681455, 33191911]; THOC1 (IntAct) [PMID 14681455, 33191911]; THOC2 (IntAct) [PMID 14681455, 33191911]; THOC3 (IntAct) [PMID 14681455, 33191911]; THOC5 (IntAct) [PMID 14681455, 33191911]; THOC6 (IntAct) [PMID 14681455, 33191911]; THOC7 (IntAct) [PMID 14681455, 33191911].